Organism: Homo sapiens
Source: Harmonizome dataset GeneSigDB Published Gene Signatures
Set type: PubMedID
Association: gene-PubMedID associations by PubMedID of publication reporting gene signature
Measurement: association by data aggregation

Genes (47):
ABCA1, ABCA10, ABCA12, ABCA13, ABCA2, ABCA3, ABCA4, ABCA5, ABCA6, ABCA7, ABCA8, ABCA9, ABCB1, ABCB10, ABCB11, ABCB4, ABCB5, ABCB6, ABCB7, ABCB8, ABCB9, ABCC1, ABCC10, ABCC11, ABCC2,
ABCC3, ABCC4, ABCC5, ABCC6, ABCC8, ABCC9, ABCD1, ABCD2, ABCD3, ABCD4, ABCE1, ABCF1, ABCF2, ABCF3, ABCG1, ABCG2, ABCG4, ABCG5, ABCG8, CFTR, TAP1, TAP2

Set: 19266166-Table1
Study: PMID:19266166
Link: http://genesigdb.org/genesigdb/signaturedetail.jsp?signatureId=19266166-Table1
